Organism: Homo sapiens
Source: KEA3, GTEx.coexp library
Content: genes co-expressed with the kinase across GTEx samples

Co-expressed genes (300):
WDR87, ODAD4, SPATA16, POM121L12, CCDC182, BOD1L2, ZC3H11D, STPG3, SPMAP2, PAOX, ACTL7B, SPATA31F1, KDM4D, SMKR1, TTC29, FAM186B, C16orf96, DRICH1, AGBL5, OR2H1, GPR137, CHCT1, BPIFA3, ODF2, PRKACG,
SPATA31C2, BTG4, PROCA1, TMCO2, LIAT1, NUP210L, SYCE3, CCDC27, ROPN1B, GGN, FAM221B, SPACA4, TMPRSS12, SYCE1, BOLL, TSACC, CAPN11, LINC01191, H1-7, ADAM2, CSMD2-AS1, TMEM239, GOLGA6L7, CCER1, EFCAB6,
CT62, LINC00567, FNDC11, ACTL10, KCTD19, MYADML, TCAM1P, TEX38, CFAP184, SPATA46, FAM228A, SLC6A16, HORMAD2, ZC2HC1C, CCDC157, ACTL9, DRC5, SPATA31G1, SPATA8, LINC01206, DNAJC5G, RNF32, GARIN1B, ERICH6, YBX2,
C16orf90, LYZL2, TSKS, BRWD1-AS2, RBAKDN, PAPOLB, EID3, LDHC, RAB11FIP5, GAPDHS, TMEM210, UBL4B, LCA5L, FAM170A, IHO1, LINC01606, COX7B2, LRRC73, MARCHF10, PCYT2, PRR19, KLHL10, SPATA17, RPL10L, GOLGA2P9,
USP29, HSF5, CCDC87, LYZL1, CATSPERD, TMEM191C, LINC01471, KRABD1, LRRC74A, LYZL4, TULP2, CFAP53, ZFAND4, CCDC116, MYCBPAP, PHKG2, CATSPERT, RGSL1, MIR663AHG, PABPC3, PPP1R2B, DBIL5P, TBATA, GRK4, HDGFL1,
CIMIP2A, ALKBH7, RIBC2, FOXN4, MOV10L1, KRT18P55, DPY19L2P2, TTLL13, PRPS1L1, SMG7-AS1, GARIN5A, DSCR8, COX6B2, PFN4, CCDC185, TMEM270, TMEM191A, FKBP6, DUSP15, NOS2P3, ACTRT2, DYDC1, CATSPER4, PIH1D2, ABCA17P,
TMEM225B, DMRTB1, FER1L5, ROPN1L, RSPH6A, RNF113B, TCP10L, LINC02901, DYNLRB2, FBXO24, ZMYND10, COX8C, SPACA3, FTMT, SPATA22, MROH2B, GJA8, ABHD1, CCDC38, DEUP1, CETN1, SPINK2, RUVBL2, SEPTIN12, CALR3,
TCP11, SPATA31C1, CDIPTOSP, SAXO5, TTC21A, IL13, ADAM18, PDHA2, CCDC158, SPACA1, MARCHF11, GK2, LINC02583, FAM217A, IRGC, RNF151, SLCO6A1, ROPN1, C9orf43, CNBD2, C16orf95, C1orf56, SUN5, WDR62, C16orf82,
ACR, LINC01015, LRRC36, GGA1, CATSPERZ, RNF148, LEF1-AS1, LINC01095, TEKT3, IZUMO2, LINC01304, AURKC, SPATA4, PRR30, ACTL7A, EXD1, GPX4, FAM225B, TUBA3C, SPATA31D1, ADAD2, PPM1G, SPATA33, FAM225A, CCDC89,
TEX51, CLPB, ERICH2, PCSK4, ADAM30, NUTM1, CCDC136, RFPL3S, SHCBP1L, MISFA, ZNRF4, CATSPERG, IZUMO4, CT75, MAEL, ZPBP2, SPA17, CIMIP4, CMTM2, RBMXL2, C1orf167, SPACA7, DDI1, SLC9B1, CCDC42,
HSF2BP, MORC2-AS1, WBP2NL, AXDND1, GLB1L, TCP10L3, OAZ3, C20orf141, ACRBP, ZPBP, FBXW5, LINC00837, TPD52L3, LINC00661, DRC10, ACRV1, SPATA19, UBE2L5, KASH5, PHF7, TBC1D21, ADAM29, IFT122, CATSPERE, SOX30,
SPEM1, GTSF1, EFCAB5, LRWD1, SRRM2-AS1, DNAJB3P, TKTL2, REC114, ZNF541, SAYSD1, MCHR2-AS1, RPL39L, GARIN5B, IQCF3, C1orf94, ADAM32, LRRC27, CPA5, CCT6B, PPP3R2, DNAAF8, CFAP97D1, TBL2, TBC1D28, SYNGR4

Kinase: STKLD1 (serine/threonine kinase like domain containing 1)
